# AMOTL1

Organism: Homo sapiens
Source: Harmonizome dataset Pathway Commons Protein-Protein Interactions
Set type: interacting protein
Association: protein-protein associations from low-throughput or high-throughput protein-protein interaction data
Measurement: association by data aggregation

angiomotin like 1. The protein encoded by this gene is a peripheral membrane protein that is a component of tight junctions or TJs. TJs form an apical junctional structure and act to control paracellular permeability and maintain cell polarity. This protein is related to angiomotin, an angiostatin binding protein that regulates endothelial cell migration and capillary formation. Two transcript variants encoding different isoforms have been found for this gene. [provided by RefSeq, Jul 2014] (NCBI Entrez Gene Database, 154810)

Genes (223):
RPS3A, TCHP, WWOX, POLR2E, ANKRD26, NINL, TANC2, MYH9, URI1, SIPA1L3, ATP5F1A, SIPA1L1, PLEKHG1, AMOT, BAG3, PARD3, KIRREL1, DIAPH1, LATS1, CYLD, WDR6, DCAF7, RASSF8, CEP295, DHX30,
WBP2, SRSF7, CEP192, COPS5, PDLIM7, SPICE1, HYOU1, PNMA2, HSPA6, LNX2, SUZ12, WWTR1, STOML2, FASN, LETM1, CCDC88C, STUB1, TNRC6B, NOTCH1, HNRNPU, NCKAP5L, CPSF1, TP53BP2, RAPGEF6, DPF2,
DYNLL1, RAE1, EPRS1, BASP1, PPP2R2A, HSPA7, SMARCD1, MAGI2, APC, SCLT1, TJP1, CGN, PLEKHA5, RPAP2, RBM15, USP9X, ENTR1, HNRNPL, YWHAQ, PATJ, BAG5, UTRN, ERP44, DYNLL2, SKP2,
PPFIBP1, NF2, RAB35, LIN7A, LONP1, LZTS2, YWHAG, DOCK7, HSPA4L, SMARCC1, HSPA4, THRAP3, YBX1, MPDZ, RASAL2, CEP152, TMOD1, TUBA1C, PALS1, PPFIA1, UBC, CPAP, NIPSNAP2, FBXL16, STXBP4,
PTPN14, XPR1, KIAA1671, HSPA5, PPP1CA, LONP2, DNAJA2, NUDT21, MIPOL1, CHTF18, NUP160, CTNNB1, YWHAZ, POLR2C, GRIP1, TEAD3, CPSF6, ERC1, HSP90AB1, SORBS1, CEP72, FLOT1, ARID1A, GIGYF1, BAG2,
NIPSNAP1, PDZD11, PLEKHA7, YAP1, TBKBP1, CPVL, PCM1, PLEKHA1, NCKIPSD, POLR3A, DLG1, MAGI1, HECW2, PKP4, MCMBP, PLOD1, PRPF8, TRIM27, PRKCI, DNAJA1, BCL9L, NME7, SKP1, ARID1B, NOTCH2,
ACAD11, CEP89, POLR2B, FOXK2, AMER1, ANAPC5, TUBB6, CCDC85C, EIF4ENIF1, RCN2, PTPN13, TJP2, CLIP1, WWC1, PAK4, CUL7, HSPH1, DDX3X, SEC16A, CCDC77, LIMD1, TEAD1, CAD, YWHAE, NIN,
YWHAB, CSPP1, TRIM37, UIMC1, NEDD4L, HNRNPK, PPP1R13B, TUBB2A, TBK1, EPB41L2, CCP110, ALDH18A1, POLR2A, MIA3, ANAPC1, RIF1, KIAA1549, FUBP3, RAPGEF2, RADIL, FOXK1, AMOTL2, PHLDB2, HNRNPUL1, SSX2IP,
OFD1, MPP7, NEDD4, LIN7C, SIPA1L2, DCAF1, PPP2R1A, MOB1A, CEP85, YWHAH, MPHOSPH9, ALMS1, LATS2, CNTROB, HSPA1B, USP54, ATP5IF1, HSPA1L, NHERF2, AFDN, RPAP3, ECPAS, JCAD

Link: http://www.ncbi.nlm.nih.gov/gene/154810
